Organism: Mus musculus
Source: Rat Genome Database disease ontology annotations
Evidence codes: IAGP association of genotype and phenotype; ISO sequence orthology

Genes annotated directly (3):
- Kmt5b (lysine methyltransferase 5B): ISO from ClinVar
- Lztr1 (leucine-zipper-like transcriptional regulator, 1): ISO from ClinVar PMID:28492532
- Trp63 (transformation related protein 63): IAGP from MouseDO

Disease: bladder exstrophy
A bladder exstrophy-epispadias-cloacal exstrophy complex that is characterized by an evaginated bladder plate, epispadias and an anterior defect of the pelvis, pelvic floor and abdominal wall. The rear portion of the bladder wall (posterior vesical wall) turns outward (exstrophy) through an opening in the abdominal wall and urine is excreted through this opening.
Identifier: DOID:0080174
Synonyms: bladder extrophies; bladder extrophy; exstrophy of bladder; exstrophy of the bladder; urinary bladder exstrophy
Parent terms: is a bladder exstrophy-epispadias-cloacal exstrophy complex; is a bladder disease
